Organism: Caenorhabditis elegans
Source: WormEnrichr library GO Cellular Component 2018
Set type: genes annotated to a Gene Ontology cellular component

Genes (21):
- unc-68 (Ryanodine receptor)
- ndx-1 (Putative nudix hydrolase 1)
- ptp-1 (Tyrosine-protein phosphatase 1)
- dgtr-1 (Acyltransferase)
- slc-17.1 (Sialin)
- unc-78 (Actin-interacting protein 1)
- K08C7.6 (GLPGLI family protein)
- emc-2 (ER membrane protein complex subunit 2)
- F44A2.5 (MIF4G domain-containing protein)
- Y54E5A.5 (Polysaccharide biosynthesis domain-containing protein)
- spcs-2 (Signal peptidase complex subunit 2)
- mekk-3 (non-specific serine/threonine protein kinase)
- ccch-1 (C3H1-type domain-containing protein)
- itr-1 (Inositol 1,4,5-trisphosphate receptor itr-1)
- R151.10 (uncharacterized protein)
- sca-1 (Calcium-transporting ATPase)
- K07F5.15 (Leydig cell tumor 10 kDa protein homolog)
- T03G6.3 (Ectonucleotide pyrophosphatase/phosphodiesterase family member 6)
- oig-2 (Ig-like domain-containing protein)
- F57C2.5 (Strictosidine synthase conserved region domain-containing protein)
- C29F5.1 (START domain-containing protein)

Gene set: sarcoplasm (GO:0016528)
